Organism: Caenorhabditis elegans
Source: Gene Ontology annotations
Aspect: molecular function
Evidence codes: IBA biological aspect of ancestor; IDA direct assay

Genes annotated directly (2):
- cel-1 (mRNA guanylyltransferase): enables, IDA PMID:12576476; IDA PMID:9200605
- pir-2 (TYR_PHOSPHATASE_2 domain-containing protein;putative tyrosine-protein phosphatase pir-2): enables, IBA

Further genes annotated to more specific terms (10):
Y47H10A.3, Y47H10A.4, F07H5.10, M01G12.9, C37H5.14, M01G12.14, eol-1, dom-3, M01G12.7, Y47H10A.5

GO term: polynucleotide 5'-phosphatase activity
Catalysis of the reaction: a 5'-phosphopolynucleotide + H2O = a polynucleotide + phosphate.
Identifier: GO:0004651
Parent terms: is a phosphatase activity
Child terms with annotated genes: mRNA 5'-diphosphatase activity (10); mRNA 5'-triphosphate monophosphatase activity (1)
